# duane

Organism: Homo sapiens
Source: Harmonizome dataset GeneRIF Biological Term Annotations
Set type: biological term
Association: gene-biological term associations from literature-supported statements describing functions of genes
Measurement: association by literature curation

Genes (7):
- BHLHE22 (basic helix-loop-helix family member e22)
- CHN1 (chimerin 1)
- FOXL2 (forkhead box L2)
- HOXA1 (homeobox A1)
- HOXD3 (homeobox D3)
- PTPRN2 (protein tyrosine phosphatase receptor type N2)
- SALL4 (spalt like transcription factor 4)
